Organism: Arabidopsis thaliana
Source: Gene Ontology annotations
Aspect: biological process
Evidence codes: IEP expression pattern; IMP mutant phenotype

Genes annotated directly (9):
- AT2G41730 (calcium-binding site protein): acts upstream of or within, IEP PMID:20097791; IMP PMID:20097791
- AT1G19530 (DNA polymerase epsilon catalytic subunit A): acts upstream of or within, IEP PMID:20097791; IMP PMID:20097791
- AT3G27220 (Galactose oxidase/kelch repeat superfamily protein): acts upstream of or within, IEP PMID:20097791; IMP PMID:20097791
- AT1G33055 (uncharacterized protein): acts upstream of or within, IEP PMID:20097791; IMP PMID:20097791
- AT5G10040 (uncharacterized protein): acts upstream of or within, IEP PMID:20097791; IMP PMID:20097791
- AT5G15120 (2-aminoethanethiol dioxygenase, putative (DUF1637)): acts upstream of or within, IEP PMID:20097791; IMP PMID:20097791
- AT3G10020 (plant/protein): acts upstream of or within, IEP PMID:20097791; IMP PMID:20097791
- AT1G05575 (uncharacterized protein): acts upstream of or within, IEP PMID:20097791; IMP PMID:20097791
- AT2G36220 (uncharacterized protein): acts upstream of or within, IEP PMID:20097791; IMP PMID:20097791

GO term: anaerobic respiration
The enzymatic release of energy from inorganic and organic compounds (especially carbohydrates and fats) which uses compounds other than oxygen (e.g. nitrate, sulfate) as the terminal electron acceptor.
Identifier: GO:0009061
Parent terms: is a cellular respiration
